Gene list: SF3A2
Species: Homo sapiens
Database: Harmonizome dataset NURSA Protein-Protein Interactions
Description: splicing factor 3a, subunit 2, 66kDa. This gene encodes subunit 2 of the splicing factor 3a protein complex. The splicing factor 3a heterotrimer includes subunits 1, 2 and 3 and is necessary for the in vitro conversion of 15S U2 snRNP into an active 17S particle that performs pre-mRNA splicing. Subunit 2 interacts with subunit 1 through its amino-terminus while the single zinc finger domain of subunit 2 plays a role in its binding to the 15S U2 snRNP. Subunit 2 may also function independently of its RNA splicing function as a microtubule-binding protein. [provided by RefSeq, Jul 2008] (NCBI Entrez Gene Database, 8175)
Link: http://www.ncbi.nlm.nih.gov/gene/8175
Set type: interacting protein
Association: protein-protein associations by co-occurrence of proteins in complexes recovered using IP-MS
Measurement: protein complex by immuno-precipitation followed by mass spectrometry

Genes (1):
SF3A3
